rhombomere 6
Mus musculus, Alliance of Genome Resources curated wild-type expression

Identifier: EMAPA:16500
Parent terms: is a rhombomere; part of myelencephalon
Child terms with annotated genes: rhombomere 6 lateral wall (2)
Aspect: anatomical structure

Genes expressed here (48):
- Tbx10 (T-box 10): (TS16, knock-in reporter) PMID:20162674; (TS17, RNA in situ) PMID:12915323; 1 more
- Mafb (MAF bZIP transcription factor B): (TS15, RNA in situ) PMID:27026076; (TS15, RNA in situ) PMID:9895323; 10 more
- Dll3 (delta like canonical Notch ligand 3): (TS16, RNA in situ) PMID:11118901; (TS15, RNA in situ) PMID:11118901; 2 more
- Neurod4 (neurogenic differentiation 4): (TS17, RNA in situ) PMID:14522873
- Fhod3 (formin homology 2 domain containing 3): (TS15, knock-in reporter) PMID:30573686
- Hes3 (hes family bHLH transcription factor 3): (TS14, RNA in situ) PMID:9152013
- Pax3 (paired box 3): (TS14, immunohistochemistry) PMID:18849531
- Nkx6-3 (NK6 homeobox 3): (TS17, RNA in situ) PMID:18586225
- Epha7 (Eph receptor A7): (TS15, RNA in situ) PMID:8541219; (TS15, RNA in situ) PMID:10395784; 4 more
- Cdh6 (cadherin 6): (TS15, RNA in situ) PMID:9126293; (TS14, RNA in situ) PMID:9126293
- Eya3 (EYA transcriptional coactivator and phosphatase 3): (TS17, RNA in situ) PMID:9006082
- Fbln1 (fibulin 1): (TS15, RNA in situ) PMID:18538758
- Msx1 (msh homeobox 1): (TS15, knock-in reporter) PMID:9256350
- Tubb3 (tubulin, beta 3 class III): (TS17, immunohistochemistry) PMID:38501709; (TS15, immunohistochemistry) PMID:8906497
- Fst (follistatin): (TS14, RNA in situ) PMID:14651926; (TS15, RNA in situ) PMID:7600958
- Crabp2 (cellular retinoic acid binding protein II): (TS14, RNA in situ) PMID:8075432
- Hoxb3os (homeobox B3 and homeobox B2, opposite strand): (TS14, RNA in situ) PMID:20515659; (TS14, RNA in situ) PMID:8224839
- Tbx20 (T-box 20): (TS17, RNA in situ) PMID:11118890
- Phox2b (paired-like homeobox 2b): (TS18, RNA in situ) PMID:11076752; (TS16, RNA in situ) PMID:10395784; 4 more
- Olig2 (oligodendrocyte transcription factor 2): (TS17, RNA in situ) PMID:17026983
- Crabp1 (cellular retinoic acid binding protein I): (TS15, immunohistochemistry) PMID:7729586; (TS14, immunohistochemistry) PMID:1351399; 15 more
- Ring1 (ring finger protein 1): (TS15, RNA in situ) PMID:9312051
- Hoxd4 (homeobox D4): (TS15, RNA in situ) PMID:12204252
- Rbp1 (retinol binding protein 1, cellular): (TS14, RNA in situ) PMID:1849812
- Chd7 (chromodomain helicase DNA binding protein 7): (TS14, western) PMID:23319608
- Hoxb2 (homeobox B2): (TS15, RNA in situ) PMID:7903601; (TS15, RNA in situ) PMID:11532923; 3 more
- Gbx1 (gastrulation brain homeobox 1): (TS15, RNA in situ) PMID:14745958
- Nrg1 (neuregulin 1): (TS14, RNA in situ) PMID:9342050; (TS15, RNA in situ) PMID:7477375; 1 more
- Dmbx1 (diencephalon/mesencephalon homeobox 1): (TS18, RNA in situ) PMID:12111214
- Phox2a (paired-like homeobox 2a): (TS17, RNA in situ) PMID:7910552
- Panx1 (pannexin 1): (TS17, RNA in situ) PMID:26453396
- Zfp503 (zinc finger protein 503): (TS18, RNA in situ) PMID:21945624
- Cited2 (Cbp/p300-interacting transactivator, with Glu/Asp-rich carboxy-terminal domain, 2): (TS15, knock-in reporter) PMID:15750185
- Hoxb3 (homeobox B3): (TS15, RNA in situ) PMID:2571936; (TS17, RNA in situ) PMID:36041259; 1 more
- Efnb2 (ephrin B2): (TS15, RNA in situ) PMID:10395784
- Epha4 (Eph receptor A4): (TS14, RNA in situ) PMID:8224839; (TS14, RNA in situ) PMID:1295734; 2 more
- Msx2 (msh homeobox 2): (TS15, RNA in situ) PMID:11807043; (TS15, RNA in situ) PMID:18849531
- Cyp26b1 (cytochrome P450, family 26, subfamily b, polypeptide 1): (TS15, RNA in situ) PMID:16615129; (TS15, RNA in situ) PMID:19208226; 3 more
- Fgf3 (fibroblast growth factor 3): (TS16, RNA in situ) PMID:11880356; (TS15, RNA in situ) PMID:12810586; 6 more
- Lmo1 (LIM domain only 1): (TS17, RNA in situ) PMID:17676642; (TS16, RNA in situ) PMID:17676642; 1 more
- Hoxa3 (homeobox A3): (TS17, RNA in situ) PMID:11566863; (TS15, RNA in situ) PMID:11880356; 2 more
- Pax6 (paired box 6): (TS17, immunohistochemistry) PMID:38501709; (TS15, RNA in situ) PMID:9169845
- Hoxa2 (homeobox A2): (TS15, RNA in situ) PMID:8102800; (TS15, RNA in situ) PMID:11532923; 2 more
- Dab2 (disabled 2, mitogen-responsive phosphoprotein): (TS15, immunohistochemistry) PMID:18680569; (TS14, immunohistochemistry) PMID:18680569; 1 more
- Smarca4 (SWI/SNF related, matrix associated, actin dependent regulator of chromatin, subfamily a, member 4): (TS14, western) PMID:23319608
- Gata3 (GATA binding protein 3): (TS18, RNA in situ) PMID:10357893
- Gata2 (GATA binding protein 2): (TS18, RNA in situ) PMID:10357893
- Scube2 (signal peptide, CUB domain, EGF-like 2): (TS16, RNA in situ) PMID:11287194; (TS15, RNA in situ) PMID:11287194; 1 more

Further genes annotated to more specific terms (2):
- Celsr2 (cadherin, EGF LAG seven-pass G-type receptor 2)
- Hoxb1 (homeobox B1)
